# inositol-1,3,4-trisphosphate 5-kinase activity

Organism: Danio rerio
Source: Gene Ontology annotations
Aspect: molecular function
Evidence codes: IBA biological aspect of ancestor; IEA electronic annotation; ISS sequence or structural similarity

Catalysis of the reaction: 1D-myo-inositol 1,3,4-trisphosphate + ATP = 1D-myo-inositol 1,3,4,5-tetrakisphosphate + ADP + H+.

Genes annotated directly (2):
- itpk1a (inositol-tetrakisphosphate 1-kinase a): enables, IEA; ISS; IBA
- itpk1b (inositol-tetrakisphosphate 1-kinase b): enables, IEA; IBA

Identifier: GO:0052726
Synonyms: inositol 1,3,4-trisphosphate 5-kinase activity
Parent terms: is a inositol trisphosphate kinase activity
